Compound: CARPROFEN
Species: Homo sapiens
Database: Probes & Drugs

Targets (10):
- ABCC4 (ATP binding cassette subfamily C member 4 (PEL blood group)): cellular pActivity 5.52
- AMPC: biochemical pActivity 4.8
- C5 (complement C5): biochemical pActivity 6.24
- FAAH (fatty acid amide hydrolase): biochemical pActivity 4.3
- KMT2A (lysine methyltransferase 2A): biochemical pActivity 4.45
- MAPT (microtubule associated protein tau): biochemical pActivity 4.45
- MEN1 (menin 1): biochemical pActivity 4.45
- PDE4D (phosphodiesterase 4D): biochemical pActivity 5.28
- PTGS1 (prostaglandin-endoperoxide synthase 1): inhibitor; biochemical pActivity 4.88
- PTGS2 (prostaglandin-endoperoxide synthase 2): inhibitor; biochemical pActivity 6.99; drug target
